Category: Metabolism: carbonic anhydrase
Species: Caenorhabditis elegans
Database: WormCat

Genes (6):
cah-3, cah-1, cah-2, cah-4, bca-1, cah-5
